TBPL2 (TATA-box binding protein like 2)
Homo sapiens, ChEA3, ARCHS4 co-expression library

Content: the 300 genes whose expression follows the factor's most closely across public RNA-seq samples

Co-expressed genes (300):
NLRP5, MTND3P6, SLC22A20P, MYH15, UQCRHP2, TDRD1, RNASE10, MS4A4E, MZT1P2, OR7G15P, STK31, AMDHD1, HLA-DRB8, VN1R87P, RPSAP11, GP6, PTCRA, AQP10, GP9, ADAM20P1, SCGB1C1, BBS5, DDX11L9, PTP4A2P2, BEND2,
LY6G6F, TBXA2R, TEX261, EEF1A1P17, FUCA1P1, TRIM60, GAS2L1, DDX11L2, WHAMMP2, ACRBP, BRDT, RGS10, TUBB1, HLA-G, TREML1, MATR3, METTL21A, CXCR2P1, DIABLO, NAT8B, CABP5, DAZL, SCGB1C2, PTGIR, GRAP2,
CFAP161, MAP3K7CL, PRSS27, NT5M, RPS4XP21, E2F6P4, RUFY1, TSSC2, LIMS1, WHAMMP3, TMEM40, DDX11L10, F2RL3, FTH1P2, NQO2, CAVIN2, GP1BA, MARCHF2, MRGPRX3, DDX11L1, RPS19P1, NT5C3A, PPBPP2, CD226, MFSD2B,
RGS18, NF1P1, TUBA8, SMIM5, CMTM5, ACTG1P9, TSPAN33, GGTA1P, SMOX, DDX43, RPL21P120, ITGA2B, MFAP3L, GP1BB, SPDYC, TRIM58, DDX11L16, ESAM, CLEC1B, PPBP, MAX, LARP1P1, PABIR3, MMD, DAPP1,
GFI1B, BMP6, ENKUR, ALOX12, TRAPPC3L, PNLDC1, PRKAR2B, MCUR1, GSTA6P, PF4, PPP1R3E, ZNF214, GPX1, LAT, PF4V1, ATP1A4, GP5, PLA2G12A, TTC7B, ELOVL7, GPX1P1, CA5A, PTGS1, CDKN2D, KIAA2012,
RILPL2, RPL7P5, SELP, TMEM266, TPST2, SUMO2P10, TMEM91, CDC14B, HLA-K, NPFFR1, LGALS12, DPPA3P2, RPL10L, SPX, LY6G6D, FAXDC2, RSU1, PRR20FP, KHDC3L, TSLIG3C, TLR5, SLC25A45, ZNF556, PRAMEF18, PKD1L2,
RRM2P3, FAM221A, ZNF200, ZBTB8B, H2AC6, SBSPON, EIF1, CICP5, RPL23AP7, SLFN14, KIF28P, RBM46, EEF1A1P24, CYCSP33, CETP, C2CD3, DDX11L8, ACOT11, TSPY16P, SPG7, SH3BGRL2, GNB5, ALG14, MAEL, PPP5D1P,
F13A1, PDPN, CFAP74, MIR1199, HEXIM2, GMPR, TSGA10, PRSS41, SNN, PTPN18, KIR3DX1, FRMD3, H3-5, ZNF671, FOXR1, GNG11, OR10AH1P, EEF1A1P10, SLC38A9, KRT8P27, BNIP3P28, ACTBL2, RPSAP31, ZFP57, TRIM40,
ELOCP10, ELOCP34, IGHD1-1, IGHD1-14, IGHD1-20, IGHD1-26, IGHD1-7, IGHD1OR15-1A, IGHD1OR15-1B, IGHD2-21, IGHD4-11, IGHD4-17, IGHD4-23, IGHD4-4, IGHD4OR15-4A, IGHD4OR15-4B, IGHD5-12, IGHD5-18, IGHD5-24, IGHD5-5, IGHD5OR15-5A, IGHD5OR15-5B, IGHD6-13, IGHD6-19, IGHD6-25,
IGHD6-6, IGHD7-27, IGHVIII-22-2, TRBD1, TRDD1, TRDD2, TRDD3, NMTRS-TGA3-1, TRIM60P10Y, EEF1A1P7, ELOCP4, EEF1A1P15, RGS6, ELOCP13, RPS3AP47, KHDC1L, ARHGAP6, RHBG, KRTAP5-14P, IGHD3OR15-3A, IGHD3OR15-3B, ZNF713, TSPY21P, UBBP4, PTGES3L,
PCDHB1, CANX, TUBB8P8, SUZ12P1, ZNF185, YWHAEP2, DLEU1, ZNF774, WTIP, ELOCP9, NCK2, DUX4L37, TRBV22OR9-2, DPY19L2P2, RPS3AP5, CATIP, DMAC2L, SLC2A14, RPL7P27, MTND3P3, CDY8P, FTH1P8, TMEM213, CAPRIN2, TMEM105,
IGHD2OR15-2A, IGHD2OR15-2B, HACD4, PLEKHO1, RPSAP28, DUX4L26, LIMS3, LARP1, RPL31P11, MED9, DUX4L52, ADGRD2, RPL21P17, PRR7, FTH1P12, FTH1P11, CIDECP1, FERMT3, FTH1P3, ZIM3, RPLP0P6, SLCO4C1, ITGB3, TAS2R4, CARD19
